Term: carcinoma
Species: Homo sapiens
Database: DISEASES (Jensen lab), knowledge channel; confidence from 1 to 5
Description: A cell type cancer that has material basis in abnormally proliferating cells derives from epithelial cells.
Identifier: DOID:305
Synonyms: anaplastic carcinoma; anaplastic carcinomas; Carcinomas; Carcinomatoses; Carcinomatosis; epithelial cancer
Parent terms: is a cell type cancer; is a Glandular and Epithelial Neoplasms
Child terms with annotated genes: parathyroid carcinoma (1); head and neck carcinoma (7); squamous cell carcinoma (7); neuroendocrine carcinoma (6); adenocarcinoma (36); skin carcinoma (8); thyroid gland carcinoma (6); renal carcinoma (2); bile duct carcinoma (34)

Genes annotated directly (6):
- ACTB (actin beta): confidence 2, AmyCo
- ACTG1 (actin gamma 1): confidence 2, AmyCo
- KRT1 (keratin 1): confidence 3, AmyCo | confidence 4, AmyCo
- KRT14 (keratin 14): confidence 3, AmyCo | confidence 4, AmyCo
- KRT5 (keratin 5): confidence 3, AmyCo | confidence 4, AmyCo
- LGALS7 (galectin 7): confidence 2, AmyCo

Genes annotated directly: confidence 4, AmyCo (8):
- APCS (amyloid P component, serum)
- APOA4 (apolipoprotein A4)
- APOE (apolipoprotein E)
- CALCA (calcitonin related polypeptide alpha)
- CALCB (calcitonin related polypeptide beta)
- CHGB (chromogranin B)
- SAA1 (serum amyloid A1)
- SAA2 (serum amyloid A2)

Genes annotated directly: confidence 5, MedlinePlus (39):
PCDHA13 PBRM1 ROBO2 FGFR2 KMT2C NRAS BRCA2 RADIL IDH1 PTEN BAP1 HRAS SMAD4 BRCA1 MET RB1 EGFR ARAF PTPN3 NF1 CDK6 PIK3CA KRAS NDC80 ERBB3
TERT FAT1 ARID1A LAMA2 PEG3 CDC73 BRAF CDKN2A GNAS NOTCH1 RNF43 TSC1 IDH2 TP53

Further genes annotated to more specific terms (2):
- PTCH1 (patched 1)
- SUFU (SUFU negative regulator of hedgehog signaling)
